Gene list: PMC6224081-pone.0206811.s005.xlsx-Plga-3D-UP-KEGG-Unnamed 2
Species: Homo sapiens
Database: Enrichr library Rummagene signatures
Study: PMC6224081
Set type: gene sets mined from supplementary tables of open-access papers
Resource: https://rummagene.com/

Labelled up (1012):
AADAT, ABCD3, ABI2, ABL2, ACADM, ACADSB, ACAP2, ACAT1, ACER3, ACP1, ACSL3, ACSL4, ACSS3, ACVR2A, ADAM10, ADAM17, ADO, ADPRM, ADSS2, AFDN, AGA, AGL, AGPAT4, AGPS, AKT3,
ALDH1L2, ALG10, ALG10B, ALG13, ALG5, ALG9, AMD1, AMY1A, AMY1B, AMY1C, AMY2A, AMY2B, ANAPC13, ANAPC4, ANAPC5, AP1G1, AP1S2, AP3B1, AP3M1, AP4E1, AP4S1, APAF1, APC, APIP, APPL1,
AQR, ARF6, ARFGAP3, ARG2, ARHGAP5, ARHGEF12, ARHGEF26, ARHGEF6, ASAH1, ASAP1, ASAP2, ASH1L, ATF2, ATF6, ATG12, ATG3, ATG4C, ATG5, ATM, ATP1B1, ATP2B1, ATP5F1C, ATP5MG, ATP5MGL, ATP5PB,
ATP6V0A2, ATP6V1A, ATP6V1C1, ATP6V1D, ATP6V1G1, ATR, ATXN3, AUH, AZI2, B3GALNT1, B3GNT2, B3GNT5, B4GALT6, BAG2, BCAS2, BCAT1, BCL10, BDH2, BDKRB1, BDNF, BET1, BHLHE40, BHLHE41, BIRC2, BIRC3,
BIRC6, BIRC8, BMAL1, BMP6, BMPR1A, BMPR1B, BMPR2, BMS1, BPGM, BRAF, BUB3, C1D, C1GALT1, C1GALT1C1, CAB39, CAB39L, CACNA2D1, CACYBP, CALD1, CALM3, CAMK2D, CANX, CASK, CASP3, CASP7,
CAV1, CAV2, CBL, CBLB, CCDC6, CCL20, CCNE2, CCNG1, CCNG2, CCNH, CD164, CD2AP, CD44, CD47, CDC14B, CDC14C, CDC23, CDC26, CDC27, CDC40, CDC5L, CDC7, CDK1, CDK6, CDK7,
CDKN1B, CDKN2A, CDKN2B, CDO1, CEPT1, CFL2, CFLAR, CHEK1, CHMP2B, CHMP5, CHPT1, CHSY1, CHUK, CIRSR, CLN5, CLOCK, CLTC, CMAS, CMPK1, CNOT1, CNOT2, CNOT6, CNOT6L, CNOT7, COL1A2,
COL3A1, COL5A2, COL5A3, COX11, COX7B, CPOX, CPSF2, CPSF6, CREB1, CREB3L2, CREB5, CRK, CRLS1, CRNKL1, CRY1, CSAD, CSGALNACT1, CSGALNACT2, CSNK1A1, CSTF2T, CSTF3, CTBP2, CTSC, CTSO, CUL1,
CUL2, CUL3, CUL4A, CUL4B, CUL5, CWC15, CYCS, CYLD, CYP1A1, CYP2R1, DAAM1, DARS1, DBF4, DBT, DCK, DCLRE1C, DCN, DCP2, DCTN4, DCTN6, DDIT3, DDX20, DDX3X, DDX42, DDX46,
DDX5, DDX6, DERL2, DGKE, DHFR, DHFR2, DHX15, DHX36, DIAPH2, DIS3, DLAT, DLD, DLG1, DNAJA1, DNAJC10, DNAJC3, DNAJC6, DNM1L, DOCK1, DPM1, DPYD, DTX3L, DUSP6, DYNC1I2, DYNC1LI1,
DYNC1LI2, DYNC2H1, DYNC2LI1, E2F3, EDEM1, EDEM3, EDNRA, EDNRB, EEA1, EFNB2, EGFR, EGLN1, EIF2AK2, EIF2AK3, EIF2S1, EIF2S2, EIF2S3, EIF2S3B, EIF3A, EIF3E, EIF3F, EIF3H, EIF3J, EIF4E, EIF4G2,
EIF4G3, EIF5, EIF5B, ELK4, ELOC, ENAH, ENPP1, ENTPD4, ENTPD5, EP300, EPB41L2, EPB41L3, EPHA4, EPRS1, EPS15, ERBIN, ERCC4, ERCC5, ERCC6, ERCC8, EREG, ERLEC1, ERO1A, ERO1B, ETF1,
ETNK1, EXOSC9, EXT1, EXTL2, FANCL, FAR1, FARSB, FAS, FBXL3, FBXO5, FBXW7, FCF1, FDFT1, FER, FGF2, FGF7, FLT1, FMN2, FN1, FOXO1, FOXO3, FPGT, FRS2, FUT4, FUT8,
FZD1, FZD6, GAB1, GALNT1, GALNT12, GALNT5, GALNT7, GART, GBE1, GCLC, GCLM, GEMIN2, GFPT1, GGPS1, GHR, GJA1, GLCE, GLS, GNA13, GNAI1, GNAI3, GNAQ, GNAS, GNB4, GNG10,
GNG12, GNG2, GNL2, GNPDA2, GNPNAT1, GNPTAB, GOSR1, GPAM, GPD2, GRIA3, GRK3, GSK3B, GSPT1, GTF2A1, GTF2A2, GTF2B, GTF2E1, GTF2H1, GTF2H2, GTF2H2C, GTF2H2C_2, GTF2H3, GTF2H5, GTPBP4, HBEGF,
HBS1L, HDAC2, HEATR1, HERC1, HERC4, HGF, HIBCH, HIF1A, HMGCR, HMGCS1, HMMR, HNRNPA1, HNRNPA1L2, HNRNPA1L3, HNRNPA3, HNRNPC, HNRNPCL1, HNRNPCL2, HNRNPCL4, HNRNPU, HPRT1, HSD17B12, HSD17B4, HSP90AA1, HSP90AA4P,
HSP90B1, HSP90B2P, HSPA4L, HSPA9, HSPD1, HSPH1, IARS2, ID4, IDE, IDH1, IDH3A, IDS, IFNAR1, IFNE, IFNGR1, IFT57, IL11, IL13RA1, IL1B, IL1R1, IL1RAP, IL6ST, IMPA1, INHBA, INPP4A,
INPP4B, IPMK, IQGAP1, IRAK3, IRS1, ITCH, ITGA1, ITGA2, ITGA4, ITGAV, ITGB1, ITGB8, ITPR1, ITPR2, JAK1, JAK2, JUN, KAT2B, KCNMA1, KDSR, KIDINS220, KITLG, KLHL13, KLHL9, KMT5B,
KRAS, KYAT3, KYNU, LAMA4, LAMB1, LAMP2, LAMTOR3, LCLAT1, LDHB, LEPR, LIFR, LIG4, LIPG, LIPT1, LMAN1, LPAR1, LPCAT2, LPGAT1, LRP6, LSM1, LSM5, LYPLA1, MAD2L1, MAGI3, MALT1,
MAML2, MAN1A1, MAN1A2, MAN2A1, MAP2K4, MAP3K1, MAP3K13, MAP3K2, MAP3K20, MAP3K5, MAP3K7, MAP4K3, MAP4K4, MAPK1, MAPK8, MAPK9, MARCKS, MAT2B, MBTPS2, MDM2, MDM4, MDN1, ME1, MEF2C, MET,
MFSD8, MGAT2, MID1, MINPP1, MITF, MKNK1, MME, MMUT, MNAT1, MPDZ, MPHOSPH10, MRE11, MSH2, MSH3, MSH6, MSI2, MSMO1, MTAP, MTHFD2L, MTR, MTREX, MYL12A, MYL12B, MYO10, NAA38,
NAE1, NAMPT, NANP, NARS1, NAT1, NAT2, NCBP1, NCBP2, NCBP2L, NCK1, NCKAP1, NDUFA5, NDUFB3, NDUFS1, NDUFS4, NDUFS8, NECTIN3, NEDD4, NF1, NFAT5, NFATC2, NFE2L2, NGLY1, NLK, NMD3,
NME7, NMRK1, NNT, NOP58, NRAS, NRP1, NSD1, NSD3, NT5E, NTN4, NUDT12, NUDT21, NUDT5, NUMB, NUP107, NUP133, NUP153, NUP35, NUP50, NUP54, NUP58, NUP98, NXT2, OAT, OCLN,
ORC2, ORC3, ORC4, ORC5, OSMR, OXCT1, P4HA1, PABPC1L, PAFAH1B1, PAFAH1B2, PAICS, PAIP1, PAK2, PALS1, PAN3, PANK1, PANK2, PANK3, PAPOLA, PAPOLG, PARVA, PCF11, PCNA, PDCD6IP, PDE1A,
PDE3B, PDE4C, PDE4D, PDE7A, PDE7B, PDE8A, PDGFD, PDGFRA, PDHX, PDK1, PDSS1, PERP, PEX1, PEX13, PEX2, PEX3, PGAP1, PGF, PGM2, PGM3, PHAX, PHKB, PI4K2B, PIAS1, PIAS2,
PIGA, PIGK, PIGM, PIGN, PIGW, PIGX, PIK3C2A, PIK3C3, PIK3CA, PIK3CB, PIK3R1, PIK3R4, PIKFYVE, PLA2G12A, PLA2G4A, PLA2R1, PLAA, PLCB1, PLOD2, PLRG1, PMAIP1, PNN, PNPT1, POLG2, POLR2B,
POLR2K, POLR3F, POMP, PON2, PPA1, PPA2, PPARA, PPAT, PPID, PPM1A, PPM1B, PPM1D, PPP1CB, PPP1CC, PPP1R12A, PPP2CA, PPP2R1B, PPP2R2A, PPP2R3A, PPP2R3C, PPP2R5A, PPP2R5C, PPP2R5E, PPP3CA, PPP3R1,
PRDM4, PRICKLE2, PRKAA1, PRKAB2, PRKACB, PRKAR1A, PRKCH, PRKCI, PRKDC, PRKG1, PRL, PRPF18, PRPF38A, PRPF38B, PRPF40A, PRPS2, PSD3, PSMA1, PSMA2, PSMA3, PSMA4, PSMA5, PSMB7, PSMC2, PSMC6,
PSMD1, PSMD12, PSMD14, PSMD6, PSME4, PTEN, PTGS2, PTK2, PTPN11, PTPRF, PTS, RAB11A, RAB11FIP2, RAB22A, RAB27B, RAB31, RAB3B, RAB5A, RABEP1, RAD21, RAD23B, RAD50, RALA, RAN, RANBP2,
RAP1A, RAP1B, RAP1BL, RAPGEF2, RARS1, RASA1, RASA2, RB1, RBL2, RBM17, RBM25, RBMX, RBPJ, RCHY1, RCOR1, RDH8, RDX, REST, REV3L, RFC1, RFC3, RFK, RHOQ, RICTOR, RIGI,
RIOK1, RIOK2, RIPK2, RNGTT, RNMT, ROBO1, ROCK1, ROCK2, RORA, RPE, RPEL1, RPP40, RPS6KA3, RPS6KA5, RPS6KB1, RRAS2, RRM2B, RUNX1, RUNX1T1, SAP18, SAR1B, SAT1, SCARB2, SCP2, SDC2,
SDHA, SDHD, SEC23A, SEC23B, SEC24A, SEC24B, SEC24D, SEC61G, SEC62, SEC63, SEH1L, SEL1L, SELENOI, SEMA3A, SEMA3C, SEMA5A, SEMA6D, SENP2, SEPHS1, SEPSECS, SERPINB6, SESN3, SETD2, SETD7, SETDB2,
SF3B1, SF3B6, SFRP4, SGMS1, SGMS2, SGPP1, SH2B3, SH3GLB1, SH3KBP1, SHC4, SIKE1, SIN3A, SKIC3, SLC12A2, SLC33A1, SLC4A4, SLK, SLU7, SMAD1, SMAD2, SMAD4, SMAD5, SMAD9, SMC3, SMG1,
SMN1, SMN2, SMURF2, SNAI2, SNAP23, SNAP25, SNRPA1, SNRPB2, SNRPD1, SNRPE, SNW1, SOAT1, SOCS4, SOCS5, SOS1, SOS2, SPCS3, SPIRE1, SPP1, SPRED1, SPTLC1, SPTLC2, SQLE, SRGAP1, SRP19,
SRP54, SRP72, SRP9, SRSF1, SRSF10, SRSF3, SRSF4, SRSF6, SRSF7, SRSF8, SSR1, SSR3, SSX2IP, STAG1, STAG2, STAM2, STAT1, STK3, STK4, STON1, STON1-GTF2A1L, STRAP, STT3B, STX16, STX17,
STX6, STX7, SUCLA2, SUCLG2, SUGT1, SUMO1, SUV39H2, SYF2, SYNJ1, SYNJ2, TAB2, TAB3, TAF1, TAF13, TAF1L, TAF2, TAF4, TAF5, TAF5L, TAF9, TAF9B, TANK, TAOK1, TAOK3, TARS1,
TARS3, TBK1, TBL1XR1, TBPL1, TCERG1, TFAM, TFRC, TGDS, TGFB2, TGFBR1, TGS1, THOC1, THOC2, THOC7, TIAM2, TJP1, TJP2, TLR4, TNC, TNFAIP3, TNFRSF10A, TNFRSF10B, TNFRSF10C, TNFRSF10D, TNFSF11,
TNFSF13B, TNFSF15, TNXA, TNXB, TPR, TRA2A, TRA2B, TRAF5, TRAF6, TRAM1, TRIM37, TRIP12, TRNT1, TRPC1, TSLP, TUSC3, TXNRD1, U2AF1, U2SURP, UAP1, UBA2, UBA3, UBA6, UBE2B, UBE2D1,
UBE2D3, UBE2E1, UBE2G1, UBE2H, UBE2J1, UBE2K, UBE2N, UBE2NL, UBE2Q2, UBE2W, UBE3A, UBE4A, UBQLN1, UBQLN2, UBR5, UGCG, UGDH, UGGT2, UGP2, ULK2, UPF2, UPF3A, UPF3B, UQCRC2, USP8,
UTP14A, UTP14C, UTP15, UTP18, VAMP4, VAMP7, VAPA, VAV3, VEGFA, VPS36, VPS37A, VPS45, VPS4B, VTA1, VTI1B, WASF1, WASF3, WASL, WDR3, WDR36, WDR43, WDR75, WNT5A, WWP1, XIAP,
XPA, XPO1, XPOT, XRCC5, XRN1, XRN2, YES1, YOD1, YWHAZ, ZCCHC7, ZFYVE16, ZMAT3
